Organism: Caenorhabditis elegans
Source: WormEnrichr library PPI Hubs BioGRID 2018
Set type: interaction partners of the named gene

Genes (20):
abu-15, abu-6, abu-7, abu-8, atrn-1, B0454.8, ctsa-4.2, dim-1, dsb-1, F37C4.5, F52C6.3, gst-1, lmn-1, lon-3, marb-1, R06F6.8, rps-8, rpt-3, wee-1.3, zig-12

Set: gst-23
